Organism: Candida parapsilosis CDC317
Source: Gene Ontology annotations
Aspect: cellular component
Evidence codes: IEA electronic annotation

Genes annotated directly: part of, IEA (7):
CPAR2_212610, VPH1, CPAR2_202660, CUP5, STV1, CPAR2_402330, VMA11

GO term: proton-transporting V-type ATPase, V0 domain
A protein complex that forms part of a proton-transporting V-type ATPase and mediates proton transport across a membrane. The V0 complex consists of at least four different subunits (a,c,d and e); six or more c subunits form a proton-binding rotor ring.
Identifier: GO:0033179
Parent terms: is a proton-transporting two-sector ATPase complex, proton-transporting domain; part of proton-transporting V-type ATPase complex
Child terms with annotated genes: vacuolar proton-transporting V-type ATPase, V0 domain (1)
